transmission of nerve impulse
Caenorhabditis elegans, Gene Ontology annotations

The neurological system process in which a signal is transmitted through the nervous system by a combination of action potential propagation and synaptic transmission.

Identifier: GO:0019226
Synonyms: conduction of nerve impulse; signal transmission along a neuron
Parent terms: is a nervous system process; part of cell communication
Aspect: biological process
Evidence codes: IBA biological aspect of ancestor

Genes annotated directly (1):
- stg-1 (STarGazin (mammalian calcium channel) homolog): involved in, IBA
